# cGMP metabolic process

Organism: Homo sapiens
Source: miEAA, miRPathDB GO Biological process mature

microRNAs (2):
- hsa-miR-3619-3p
- hsa-miR-944
